GO term: mercury ion transport
Species: Homo sapiens
Database: Gene Ontology annotations
Description: The directed movement of mercury (Hg) ions into, out of or within a cell, or between cells, by means of some agent such as a transporter or pore.
Identifier: GO:0015694
Synonyms: mercury transport
Parent terms: is a transition metal ion transport; is a monoatomic cation transmembrane transport; part of detoxification of mercury ion
Aspect: biological process
Evidence codes: IEA electronic annotation

Genes annotated directly (1):
- SLC39A8 (solute carrier family 39 member 8): involved in, IEA
